Organism: Danio rerio
Source: Gene Ontology annotations
Aspect: biological process
Evidence codes: IMP mutant phenotype

Genes annotated directly (1):
- foxa2 (forkhead box A2): acts upstream of or within, IMP PMID:16875686

Further genes annotated to more specific terms (1):
nkx2.2a

GO term: oligodendrocyte cell fate commitment
The process in which the developmental fate of a cell becomes restricted such that it will develop into an oligodendrocyte.
Identifier: GO:0021779
Parent terms: is a glial cell fate commitment; is a oligodendrocyte differentiation
Child terms with annotated genes: oligodendrocyte cell fate specification (1)
